# oviduct epithelium development (GO:0035846)

Organism: Mus musculus
Source: miEAA, GO Annotations indirect mature

microRNAs (14):
mmu-miR-149-5p mmu-miR-19b-3p mmu-miR-204-5p mmu-miR-208a-5p mmu-miR-211-5p mmu-miR-301b-3p mmu-miR-3095-5p mmu-miR-30e-5p mmu-miR-343 mmu-miR-3472 mmu-miR-369-3p mmu-miR-374b-5p mmu-miR-494-3p mmu-miR-697
